# CREB3L3 (cAMP responsive element binding protein 3 like 3)

Organism: Homo sapiens
Source: ChEA3 tissue library, liver
Content: genes co-expressed with the factor in samples of this tissue

Co-expressed genes (300):
LBP, SLC35C1, LRG1, RPRD1B, SLC5A6, CYP21A2, SLC13A5, PPP2R1B, KNDC1, DHODH, FAM20A, HPS5, CRP, FAM169BP, BCL3, CRPP1, PLA2G2A, CYP21A1P, STAT3, PHYKPL, KLHL25, SHFL, ATF5, ITIH3, CPN1,
LPCAT3, C4BPB, SERPINA10, HP, IGSF9, SERPING1, SRPRA, SLC2A10, SGK2, SERPINA3, VWA1, CD302, CPN2, UNC5CL, GPR137C, IL4R, SHROOM1, IDH2, FNDC4, SLC17A2, ITIH4, GK, SLC43A1, IFNAR1, RPSAP64,
LIMK2, PNKD, C1RL, SLC43A3, C4A, H6PD, OSBP, C4B, IP6K3, C9, THPO, PXDC1, CFB, ORM2, RP5-966M1.6, KDSR, SYN1, AC005077.14, PLIN4, RAB27A, SLC39A14, MAPRE3, MKX, DTX1, C8B,
TNFSF14, RND1, GOLPH3, SLC25A28, ERLIN1, CFH, SIRPA, ST6GAL1, SOCS1, FLOT2, ETS2, PC, FGA, PTPN3, CP, MOCS1, ACVR1B, AGXT2, CFHR3, C8A, TXNDC11, NR1H4, C2, FICD, SERPINF2,
MYOM1, ANKRD12, INSR, MFSD2A, FGL1, GLT1D1, CTA-292E10.7, RTKN, HPX, SEPHS2, RXRA, GRAMD4, PLIN5, STARD5, ZC3H13, EDEM1, TMEM33, ITGA1, SLC9A8, CYP8B1, DTX4, DPAGT1, APMAP, EFNA1, RPL7AP34,
PID1, NXNL2, ZBTB21, PRKAA1, CCDC198, ALDH4A1, CRAT, ATP2B2, DLL1, F8A1, MCCC2, INHBE, CHRD, TGM2, MASP2, RAB43, ARMS2, XRCC6P1, IL15RA, ADRA1B, TPST1, BLNK, C1R, PREB, IL13RA1,
NAMPT, IGF1, SLC27A2, OAF, TPT1P12, OR6L1P, NNMT, MTATP6P25, VNN3P, IL32, SLC17A9, SLC9B2, CFI, MPC1, ARHGEF10L, GOT1, TMED5, ERO1B, ABCA5, LCN12, MTRR, TFR2, HAMP, ORM1, CD14,
ZNF155, KLF11, HSD17B4, MTSS2, TLCD2, GPR4, ASGR1, CTD-2186M15.1, MOCOS, STEAP4, IGFLR1, GCKR, CASP4, NADK, SREBF1, MSRB1, RP11-685B14.3, WDR72, HPN, SPATA13, FAM163B, RAP1GAP, APBB1IP, RASD1, CNDP2,
SHC2, RUFY3, CCM2, NAPA, C4B_2, FURIN, RP11-498D10.8, F9, ASGR2, USF2, CFAP90, CHRDL2, SNX10, TMOD1, DUSP3, APCS, RP11-90O23.1, STEAP3, PRKACA, SPRN, RP11-255M6.1, ASPG, ACKR2, SLC35B1, C1S,
ALPL, YIPF1, ATP5F1AP3, SYT17, SYVN1, FGG, MTARC2, BTNL9, SYT7, CFHR5, ABLIM3, PCSK6, HYAL1, TMEM176A, SLC16A13, GUCD1, RDH10, SGK1, EPO, PRG4, RP11-530N7.2, RP11-757G14.3, RPS3AP54, CYBC1, C6,
SOCS3, SORBS1, RP11-1259L22.2, AFMID, RP1-241P17.7, TRAPPC14, IL20, XBP1, SLC25A47, PCCA, EFNA2, C3, SERPINA1, CPLX1, CCDC71L, PLPP5, SAA2, NDFIP1, SPATA6L, MTDH, DECR2, C3P1, CPT1A, APOF, MAN1A1,
AVPR1A, ITIH1, FLT4, CEBPG, FOSL1P1, DHRS3, RPSAP20, ACAT1, LYRM1, RCAN2, TTC38, SLC1A1, UMODL1, RP3-342P20.2, MT1A, SLC33A1, C8G, ZCCHC24, IDH3A, CRYBB3, C4BPA, IL1RN, CFHR1, SLC22A3, NFKBIB
